Disease: congenital secretory chloride diarrhea 1
Species: Homo sapiens
Database: Rat Genome Database disease ontology annotations
Description: A secretory diarrhea characterized by excretion of large amounts of watery stool containing high levels of chloride, resulting in dehydration, hypokalemia, and metabolic alkalosis that has material basis in homozygous mutation in the SLC26A3 gene on chromosome 7q22-q31.
Identifier: DOID:0060296
Synonyms: congenital chloride diarrhea; congenital chloride diarrhea, Finnish type; congenital chloride diarrhoea Finnish type; congenital chloridorrhea; congenital secretory chloride diarrhoea 1; congenital secretory diarrhoea, chloride type
Parent terms: is a secretory diarrhea; is a autosomal recessive disease; is a congenital diarrhea; is a inherited metabolic disorder
Evidence codes: EXP inferred from experiment; IAGP association of genotype and phenotype; ISS sequence or structural similarity

Genes annotated directly (1):
- SLC26A3 (solute carrier family 26 member 3): EXP from CTD; IAGP from ClinVar; IAGP from OMIM; 14 more
